microRNA set: 4931406C07Rik
Species: Mus musculus
Database: miEAA, miRTarBase mature

microRNAs (4):
- mmu-let-7b-5p
- mmu-miR-17-5p
- mmu-miR-3059-5p
- mmu-miR-692
